Pseudoryx nghetinhensis: curated Gene Ontology annotations
Source: UniProt-GOA
Evidence codes: ISS sequence or structural similarity

mitochondrial inner membrane (cellular component, GO:0005743)
- MT-CYB (Cytochrome b): located in, ISS
